beta-mannosidase activity
Drosophila melanogaster, Gene Ontology annotations

Catalysis of the hydrolysis of terminal, non-reducing beta-D-mannose residues in beta-D-mannosides.

Identifier: GO:0004567
Parent terms: is a mannosidase activity
Aspect: molecular function
Evidence codes: IBA biological aspect of ancestor; IEA electronic annotation; ISS sequence or structural similarity

Genes annotated directly (1):
- beta-Man (beta-Mannosidase): enables, IEA; ISS; IBA
